Organism: Rattus norvegicus
Source: Gene Ontology annotations
Aspect: cellular component
Evidence codes: IBA biological aspect of ancestor; IEA electronic annotation; ISO sequence orthology

Genes annotated directly (3):
- Csnk2a1: part of, IBA; ISO
- Csnk2a2: part of, IBA
- Csnk2b: part of, IEA; IBA; ISO

GO term: protein kinase CK2 complex
A protein complex that possesses protein serine/threonine kinase activity, and contains two catalytic alpha subunits and two regulatory beta subunits. Protein kinase CK2 complexes are found in nearly every subcellular compartment, and can phosphorylate many protein substrates in addition to casein.
Identifier: GO:0005956
Synonyms: casein kinase II complex
Parent terms: is a intracellular protein-containing complex; is a serine/threonine protein kinase complex
